Structure: adult corpus allatum
Species: Drosophila melanogaster
Database: Alliance of Genome Resources curated wild-type expression
Description: Corpus allatum of the adult. It develops from the larval corpus allatum, which migrates posteriorly during metamorphosis (Dai and Gilbert, 1991). It is located dorsal to the aorta (and the corpus cardiacum) and is connected to the corpus cardiacum by the short nervus corpora allatum (Nassel and Zandawala, 2020). It produces juvenile hormone (Nassel and Zandawala, 2020).
Identifier: FBbt:00003215
Synonyms: CAL; corpora allata
Parent terms: is a corpus allatum; is a trunk mesoderm derivative; part of adult retrocerebral complex

Genes expressed here (7):
- Dop2R (Dopamine 2-like receptor): (adult stage, immunohistochemistry) PMID:23017333
- Ac76E (Adenylyl cyclase 76E): (adult stage, RNA in situ) PMID:19651894
- jhamt (juvenile hormone acid methyltransferase): (adult stage, in situ reporter) PMID:27003411
- Cyt-b5 (Cytochrome b5): (adult stage, in situ reporter) PMID:8725239
- Hmgcr (HMG Coenzyme A reductase): (adult stage, in situ reporter) PMID:17264888
- Dop1R1 (Dopamine 1-like receptor 1): (adult stage, immunohistochemistry) PMID:23017333
- InR (Insulin-like receptor): (adult stage, immunohistochemistry) PMID:29372799
